Organism: Homo sapiens
Source: KEA3, HIPPIE library
Content: binding partners from HIPPIE

Interacting proteins (23):
ACBD5, CDK18, CDK8, CEP85, DERL2, DRC5, DYNLT1, EGLN3, EPB41L5, FASTKD5, ITPRID2, LMNA, MED26, MRPL2, PHAF1, PLEKHA8, PRKCI, SLC1A5, SOCS6, SUMO2, TAP2, TELO2, UBN1

Kinase: MASTL (microtubule associated serine/threonine kinase like)
